# Human Inh L5-6 SST PAWR

Organism: Homo sapiens
Source: Enrichr library Allen Brain Atlas 10x scRNA 2021
Set type: marker genes of a cell type
Resource: https://portal.brain-map.org/

Up-regulated or higher (10):
- CCDC136 (coiled-coil domain containing 136)
- CFAP20DC-AS1 (CFAP20DC antisense RNA 1)
- ELFN1 (extracellular leucine rich repeat and fibronectin type III domain containing 1)
- ENOX2 (ecto-NOX disulfide-thiol exchanger 2)
- FRMD6 (FERM domain containing 6)
- LOC105374122 (uncharacterized LOC105374122)
- MRPL41 (mitochondrial ribosomal protein L41)
- PPP4R4 (protein phosphatase 4 regulatory subunit 4)
- STAT5B (signal transducer and activator of transcription 5B)
- TMCC3 (transmembrane and coiled-coil domain family 3)

Down-regulated or lower (42):
LRRC4C, SPECC1, DSCAM, ESRRG, LINGO2, ACTR3C, ST8SIA5, RPL8, NAALADL2, MIR124-1HG, FTH1, HNRNPR, GUCY1B1, HMGN3, ZEB1, HECW1, KHDRBS2, RPL41, GABRA1, RPL11, CCNY, SHANK2, TAFA2, LRRTM3, PPM1H,
SRRM4, DLGAP4, DOCK4, NTRK3, NCAM2, ZBTB16, DCLK2, FAR2, SMARCA2, YARS2, LRP2BP, PCSK2, SPOCK1, FUT9, NR6A1, RIMBP2, EPC1
